# organelle lumen

Organism: Homo sapiens
Source: Harmonizome dataset COMPARTMENTS Text-mining Protein Localization Evidence Scores
Set type: cellular component
Association: protein-cellular component associations from automated text-mining of biomedical literature
Measurement: association by text-mining

The internal volume enclosed by the membranes of a particular organelle; includes the volume enclosed by a single organelle membrane, e.g. endoplasmic reticulum lumen, or the volume enclosed by the innermost of the two lipid bilayers of an organelle envelope, e.g. nuclear lumen. (Gene Ontology, GO_0043233)

Genes (1643):
TFAM, POLG, PML, CDK9, TP53, FBLL1, NUCLEOLIN, NPM1, CCNT1, COIL, MT-ATP8, SP100, LMNA, MARS1, SRSF2, TWNK, RAD51, HVCN1, DAXX, H3-3B, H3-3A, H3-7, PCNA, FANCD2, HEXIM1,
CS, ATM, MCM2, MCM7, HDAC9, CBS, TOP1, CDC45, NPTX2, HSPA4, UBTF, UCN, CDC6, NDC1, SYCP3, TERF1, HDAC1, GJB2, MLH1, DGUOK, POLI, EMD, NSMF, TRIM21, SOD2,
RPA2, LMNB1, WRN, DNAH8, MDM2, FANCA, OGG1, TINF2, SPO11, BRCA1, HNRNPC, COX6CP4, TYMP, RAD52, BRCA2, HNRNPDL, CHEK1, INS, CDK8, SUPT5H, H2AX, POT1, CDKN2A, LMNB2, SATB1,
BRD4, STN1, H4C3, H4C2, H4C1, H4C5, H4C4, H4C12, H4C11, H4C9, H4C8, H4C15, H4C14, H4C6, H4C13, H4C16, COX4I1, NRF1, SMN2, SETD1A, CDC14A, SSBP1, TAT, RPA1, CHD4,
FANCC, OTC, PEX14, NPB, MTA1, CDK2, TFB2M, PRKN, TARBP2, ATR, RFC4, NUMA1, PPARG, CDT1, RFC1, MTERF1, CAT, RARA, REM2, XPO1, RFC3, RFC5, SYCP1, RNASE1, RFC2,
LBR, XPA, KAT2B, GMNN, RTF1, H2BC26, H2BC18, H2BC5, H2BC9, SLC26A4, POLG2, H2BC7, H2BC4, H2BC1, HNRNPU, MRE11, POLRMT, MPV17, SUMO2, CASP3, SUMO3, RRM2B, TBP, CPSF3, BCL6,
TERT, TAF8, FXN, JAG2, FANCI, CPSF1, RAG1, EZH2, SIRT1, MED12, ESR1, ELOB, MTA2, PPARGC1A, BAX, SYP, ZBTB16, PARP1, MATR3, CUL5, DNTT, FANCM, SUCLA2, RAD50, MED1,
ENO2, RAD9A, CD34, NCAM1, SUPT4H1, ZEB1, BCKDK, MFN2, SMN1, PRKDC, SIN3A, GINS4, ZMPSTE24, MSH2, MYC, HDAC2, CD4, HDAC3, ATRIP, ELOA, CREBBP, CDC73, FANCF, TFB1M, FBXO17,
SARS1, PTGS1, CD68, TOPBP1, ATRX, SMARCA4, ZKSCAN7, CTR9, SAFB, FAM20C, SUZ12, MED13, MSH4, LGALS4, CUL2, RAD17, MMUT, MDH2, CSTF2, DNA2, SETD2, CDK1, KRT7, GTF2B, ACO2,
TRRAP, ELL, AR, RNASEH2A, SMARCA2, KRT20, FEN1, CD5, MED23, AFF4, DHFR, CSN1S1, ATXN7, MDH1, NDUFA1, HSPD1, H2AC18, H2AC19, H2AC20, FANCE, CDH1, ZEB2, LIG1, NHP2, CDKN1A,
TK2, FANCL, KAT5, SRSF1, CCND1, CTSS, RECQL4, SUMO1, LEO1, CDK7, CCNC, ELOC, EXO1, RPS3, YY1, BRIP1, CSTF3, SLC25A17, VHL, SURF1, PRIM1, FUT3, SUPT6H, DKC1, CDC7,
CD79A, MGAM, CCNT2, SMC3, HNRNPA1, MFN1, TOP3A, SLC25A4, MUTYH, FOS, CASK, OPA1, SUCLG1, RBBP4, ARHGAP21, PSPC1, RBX1, UNG, BANF1, LARP7, SRY, MED19, NR3C1, LIG3, SYCP2,
STAG3, TCEA1, WDR5, MTA3, MCM6, MLANA, H2AB2, ALB, SIRT3, RCOR1, RB1, NUP153, ERBB2, SNRNP70, NCOR1, MACROH2A2, OPA3, HEXIM2, NONO, SMC1B, UCP2, H2AJ, H2AC17, H2AC12, H2AC14,
H2AC7, H2AC11, CCNK, NOP10, MACROH2A1, H2AZ2, H2AC8, H2AC4, MYBBP1A, OAT, MTHFD1L, H2AB1, WDHD1, MYB, ALK, FUT4, HUS1, SAP30, JUN, SSRP1, EDNRB, MCM10, AKT1, GPX1, NOP53,
HSPE1, RNF4, CALR, HIPK2, MCM3, MED26, CPSF2, ACP3, RUNX1, KLK3, UBE2H, SATB2, NANOG, TIMM44, EWSR1, DNMT3B, MSL2, RPA3, GLB1, NOP58, GJB3, XRCC6, DECR1, TNF, PIF1,
ACTG1, NXF1, DCK, MXD4, CTNNA2, SCAI, SENP1, UCP3, CALM3, CALM2, CALM1, SCO2, POMC, GPX4, PALB2, DDX20, RO60, LIG4, TPR, MED15, ACTB, CTBP1, AFP, ERCC5, KDM1A,
ZNF222, GNB1, OGDH, MCM4, CTCF, HRAS, USP7, FAAP24, BBOX1, DMC1, RMI1, ZNF135, ZFPM1, MUS81, SENP3, UCP1, BCL6B, TOP2B, MSH5, NOTCH1, RAD21, ZNF629, ZNF569, ZNF763, ZNF501,
ASH2L, SGF29, POLR2A, CD7, TIPIN, ZNF44, DBF4, DDX19B, PPIF, MXI1, GCG, DLD, NOP56, IMMT, MECP2, HLA-DQA1, LONP1, MCM5, PEX1, NUP98, WFS1, SSB, PIAS1, CDK4, HSPA8,
NPAT, MED16, GPX5, GSTA4, NELFB, GAPDH, WDR82, GSTA1, GSTA3, TERF2, TRMU, STAB2, ZNF436, GSTA2, HSP90AA1, HBA1, CTC1, SUV39H1, LEMD3, CREB1, CHGA, RPL5, HBA2, MYOD1, TOP1MT,
XPC, ERCC1, NOP2, BCL2L1, ALPP, PIAS4, PEX13, FBXW7, ALPG, MRPS7, ALPL, PTPRC, RUNX1T1, EBNA1BP2, MKI67, ARID3A, PHB1, IDH2, NDUFS2, MLLT1, CBX5, PCF11, DICER1, TENT4A, CLK1,
HLA-DRB1, TGFB1, MRPL12, CD19, RAD18, ELL2, AIRE, SP140, BMI1, SLX4, HEY1, PLK1, SUDS3, LRPPRC, LYZ, SERPINB6, PGR, MCM8, RRN3, PNN, CSTF1, EEF1A1, BLM, HFM1, SLBP,
DAP3, GNL3L, GJB6, HSF1, NELFA, TIMM23, KMT2B, DDX47, MAPT, ERN1, DDB1, ZNF384, HORMAD1, DMGDH, RUNX2, HDAC4, ODC1, HADHA, RUVBL2, CASP9, PES1, RECQL, AMELY, DRAP1, RMI2,
FH, AIFM1, GABPB1, GFI1B, MED31, RPL11, CFAP410, AKAP8, HNRNPA2B1, TG, SYCE2, DBT, SYCE1, CUX1, ERCC4, ZNF346, MYOG, CLSPN, SAP18, F8, AMACR, ANXA5, STAT3, WT1, KHDRBS1,
MRPS12, ANG, AFF1, HTT, BCKDHB, PTHLH, EP400, SUN1, CASP6, CIZ1, DNM1L, HIC1, SMARCAL1, PEX6, SIRT7, RNMT, PAX2, YEATS4, TADA3, DNMT1, PTEN, AMELX, RNASEH1, PRC1, TADA2A,
GEMIN4, KAT7, KRT5, HGS, NDUFA5, POLR1A, CTSK, MTOR, ISYNA1, DHX9, HNMT, CDK19, MED14, MEPCE, TMEM70, C1D, MED6, MEN1, TRIM24, NRAS, ZBTB7A, PURB, PTBP1, MTIF3, KRAS,
GFAP, PABPN1, GEN1, ITPR1, CD38, CD33, P4HB, SNAI1, NGF, FANCG, RPA4, TICAM2, GATAD2B, HIF1A, REC8, TXN, HEY2, TK1, ITGA2, RNPS1, SIRT5, LSM11, ACAA1, PEX5, CBFA2T3,
AICDA, SOX2, POP4, POU5F1, CCND3, MTRF1, HNRNPK, DNMT3A, DDX5, MYCL, STRA8, EIF2AK3, NF1, MRGBP, COX8A, BCL11B, PTPA, SURF6, SRC, MLH3, TFE3, BANP, RAE1, MND1, H6PD,
PTH, CISH, MED8, CHD3, RANGAP1, U2AF2, C1QBP, SREBF1, GOT2, SALL4, NDUFS1, CDX2, CCNB1, MBD3, SNW1, MCRS1, MED13L, GTF2H4, MTHFD1, PHF21A, ETFDH, CANX, ITPR3, APOE, FAAP100,
MTHFR, COX10, GPI, ZNF74, GFI1, RPS19, TSPO, SETDB1, CENPS, SCO1, REV3L, CLPP, MTRF1L, MSL3, ZFY, PHAX, CTSL, EIF6, CASP8, HLA-B, NXF3, ISG20, TRIM27, CTSB, CASP8AP2,
CCNL1, IL6, GSR, MED17, H2AZ1, NABP2, PC, MRPL11, SAP30L, EEF1A1P6, SBDS, BCL2, ANOS1, TLE1, NOLC1, SST, TEX12, DMAP1, GCK, BCLAF1, DDX21, COX5B, EEF1G, ESPL1, BAZ2A,
NDUFV1, RBPJ, SPSB3, MYCN, ATXN3, WDR12, ATF6, PAX5, MIB1, CLOCK, TREX2, REST, BOP1, NOL7, XRCC1, G6PD, TLE2, PSME3, PRM1, PKM, SCX, PEX19, NXF2B, NXF2, SYPL1,
HLA-DPB1, GFM1, NPAS4, HES3, WRAP53, NUP214, RING1, MYEF2, NME2, B3GAT1, KAT2A, ZNF331, P3H4, PNPT1, HDAC5, ATXN1, KGD4, SEC61A1, BIRC5, DMWD, SKI, SKP1, DNAJB1, PHF19, USP22,
DHODH, IGF1, CDK11A, GSTT4, SYMPK, PDHA1, PLAT, TRIM28, EGFR, UTP4, CHD1, CALB2, MX1, GSTT1, CPS1, SENP5, MAMLD1, NDUFS3, SMARCA5, GART, RBBP5, EED, ENDOG, GNL3, SETD1B,
PPP1CA, YBX1, PKLR, DNASE1, ATXN7L3, MED21, PTCD3, MED29, IFNA1, RPS14, SARDH, PIAS3, HELQ, HADH, CRYZ, ZNF638, MED24, GADD45A, PIAS2, DDX56, UBE2I, NDUFA9, HINFP, MB, FLVCR2,
DEDD, BCOR, SMARCA1, RAG2, SIRT4, PPARA, GOT1, MED10, RIDA, FTL, OGT, MTIF2, NEIL1, REV1, GSTM1, PRMT1, POU5F1B, ALDH2, LARS1, CALCA, TOPORS, PUS1, HORMAD2, PPRC1, PDCD11,
MPO, FGF2, THRAP3, TNP2, NMD3, NUTF2, CPSF6, FTH1, KMT2A, CASQ1, DYRK1A, NOL6, CCND2, SIRT2, VDR, HLA-C, HSP90B1, ARID4A, EXOG, SLK, FUS, RPP38, HSPA2, KRT8, BOLL,
HMGB1, CXXC1, PEX16, PCCA, COX7A1, TST, HES5, PINX1, HMGA1, ASXL1, MTPAP, FAN1, NBN, COX5A, CYP2E1, DNAJC19, RARS1, MRM2, UBE2K, HIC2, SSX1, ERVW-1, ZNF239, ZNF233, MAGOH,
SALL1, MED7, TIMELESS, CKAP2, EIF2S1, PTCD1, SNAI2, AFF2, BRD2, AVPR2, LSM10, ERCC2, GLRX5, CALCOCO2, RPF2, DDX1, SAFB2, HES6, CTBP2, LGALS1, TLR9, TCOF1, ETHE1, NFAT5, AGPAT2,
LEP, CD22, ESRRA, MED25, ERAL1, E2F4, CARM1, CNN1, MSH6, RPS6, RNF8, HOXA9, RBM14, TAF10, FST, NCOR2, ALKBH5, NPRL3, TCL1A, HMOX1, SIN3B, HSD11B1, RECQL5, WNT10A, NOS3,
NOM1, NOTCH4, RPS11, CCNL2, TH, PHF1, IRS1, SNU13, CBX1, AK3, AURKB, TMEM54, TFF1, RBM4, SPG7, RBM23, TRMT10C, BACH2, TARDBP, RYR1, APEX2, PIP, TICRR, CCNH, AFF3,
RRM2, FIS1, CDSN, SIRT6, IL1B, ZFX, GABPA, MNT, CTU2, PRM2, SRCAP, UTP18, MEI1, SPATA22, PIN4, BCR, XBP1, ALAS1, G6PC1, DUS3L, DR1, AKAP8L, TLE5, MCAT, TIMM8A,
INSC, IFI16, PARG, EGR1, TDP1, TAF1L, RAD54B, MED30, PEX12, MCM9, GATAD2A, SHMT1, SRSF3, NUDT1, EIF4E, NSUN2, IDH1, MRM1, GUSB, MC1R, NDUFAF5, CDKN2AIP, APOB, PEX2, MGME1,
DHX15, NSMCE2, MALSU1, GPR148, STRAP, RNF168, RBBP8, MED28, HNRNPL, VEGFA, PEX10, ELP3, MAPK8, PA2G4, HNRNPM, NTHL1, RELA, MRM3, NUP93, SMC1A, CENPV, CUL4A, GTF3C1, HOXD9, MTDH,
ING4, NUP50P1, IL2, COX11, HNF1A, CEBPD, HES4, SERTAD3, MAGOHB, SDHD, NXT1, NDUFS7, TADA2B, KLF4, ZPR1, TYSND1, FGA, HSPG2, PARK7, SNRPD2, COXFA4, NASP, ELAC2, LATS1, MTF2,
RPS13, UBE2S, ATP5PO, MTO1, CENPB, PPP1CB, CARD17P, ZBTB4, LRWD1, WDR46, POLR1G, SNAI3, FTO, SLC6A4, SRPK1, EBF1, RPS9, TIA1, WDR36, CRAT, DROSHA, TTF1, CASQ2, UQCRFS1, SSU72,
DPY30, MANF, TMEM11, AARS1, SMC5, MSH3, KLHL17, BARD1, MAF, NCOA1, GGN, PPP1CC, NPM2, ESR2, NKX2-1, TGIF2, STRA13, SFPQ, BRWD1, UBE2D2, RBSN, KLF10, MAX, RRS1, MNX1,
APBB1, NNT, REM1, ORC3, XRCC3, RABL6, NDUFV2, MIPEP, BSCL2, MLF1, FGFR1, TRIP13, SART3, MPG, RRM1, APTX, ECI2, PRDX5, DHX30, BCS1L, ENY2, GEMIN5, SDHC, HNF4A, HK1,
RUNX3, MAP2, SMAD2, PDGFRA, ETS1, NCOA2, CTLA4, PEX3, MAML1, TNPO1, LONP2, TRH, NAT10, PRMT5, RPS12, APEX1, FRG1, CDK2AP1, PPAN, CSTB, MBD2, ME3, CSNK2A1, MBD3L1, ETV6,
SLC25A20, IFNB1, PRDX3, SCCPDH, GLRX2, TNFSF10, OTOF, CLPB, MAFG, HK2, TDP2, ALKBH1, YTHDC1, SKIC8, SETD7, PELP1, PRMT2, TAF1, AFG3L2, INO80B, TCERG1, CDC25A, SLC25A6, CTCFL, MEF2C,
PAX8, MECOM, CENPF, PQBP1, NUP107, NUP62, NUP50, ING1, TPI1, APP, CUL1, MED27, ING3, RPS2, PRPF19, ANK1, GSTK1, PDGFB, ATP11A, RBMY1B, HIPK3, MBNL2, ABCB7, POLD1, CLEC10A,
MSX1, KMT5A, CENPC, LEF1, RAVER1, USPL1, CIITA, RPS5, CCNA2, SRSF9, PRCC, PLK4, ABCB8, PGK1, PPP1R10, E2F7, BTAF1, CTSH, ZHX2, WARS1, SNIP1, COX6A1, NDUFAF1, TWIST1, CA2,
RPL7A, PRPF38A, AGXT, ACE, BGLAP, TIMM17A, HCFC1, NFS1, RGMB, MED9, RPAP2, PAX6, USP28, PRL, COX15, NBPF1, EGLN2, EZH1, COX18, POLR2F, RPL22, CCNA1, INSR, BCAS2, PRRC2A,
FOXG1, PEX26, ILF3, HLA-A, GEMIN6, DES, NDUFS4, CD44, DLST, AEBP2, PEX7, KAT14, SYCP2L, STAT1, KRT14, YME1L1, INCENP, HBB, MRPS33, POLR2G, SPIN1, MMP9, HMBOX1, RDH11, NRIP1,
ASF1A, REXO4, MRPS22, HIPK1, MRPL58, AGA, PIWIL1, RNASEL, YARS1, BPGM, MRPL2, SERAC1, MAG, THRA, MCMBP, NME1-NME2, GLI1, CST3, CFH, SINHCAF, TCEA2, APOLD1, TBX2, BDNF, HMGB3,
UTP20, RNF212, MRPL37, FN1, CASP2, HBP1, FOXP1, APPL1, NEIL3, UBR2, FOXJ3, NME3, DDX11L8, MXD1, LDHB, RNGTT, ASPSCR1, ACAA2, MBNL1, FBN2, BRMS1, CBX3, LGALS3, STX8, H1-5,
ANKLE1, SMARCB1, BRMS1L, ABT1, NDUFB8, NR3C2, SAG, F2, TSPYL1, SOX13, ABCB10, RBM27, PTMS, MBIP, POLL, LDHA, TCF3, ALAS2, MORC3, HES2, ACIN1, DARS2, CHCHD1, DDX11, NME4,
TUBA1A, NR5A1, KMT2E, WDR83, TLE4, TAF6, RTEL1, FABP4, NOAZFP, SKP2, EP300, MPI, TF, ATAD5, SDF4, MYH14, GFER, NOC3L, CYCS, XRCC4, GFM2, USP36, PHF6, USP1, PAX7,
CTNNBL1, TYR, FGF1, FRY, AGO2, FABP3, WTAP, ISG20L2, SRRM2, ATF4, SKIL, RAN, STAT2, PCGF2, G2E3, ELOA2, PSMD14, SNRNP200, ZNF350, MRPS27, NYNRIN, UBE2T, NAB2, FOXO1, PTCD2,
TAF7, SIM2, RBMY1J, SOX9, CD163, MAML2, NR1D2, ENTPD5, SIAH1, INTS1, ATP5F1A, EXOSC5, TSPYL2, SYNE3, TFIP11, TFPI, DDIT3, NEDD4L, MAML3, HBG2, KDELR1, CYP2C9, JARID2, LETM1, CA4,
ZNF512, CLEC3A, PBX1, TRIT1, MAEA, RLIM, PSIP1, PER3, SGPL1, N4BP1, HOXA2, WDR43, DAZ1, LRRC41, SPAG11A, CPSF4, EML1, LCN2, FOXP2, MUC1, RAD23B, PIDD1, SNRPD1, DAZL, NXF5,
HPR, RPL6, HTN3, STK35, POLN, CLPX, HLA-DQA2, CNBP, TBX3, MTR, SLC35A2, GZMB, ADH4, INTS6, HSPA5, BCL11A, RFWD3, CDC34, HSPA1A, MRPL43, PIN1, MLLT3, PHF2, CYP1A1, PGM1,
TAGLN, GNPAT, CR1, TMBIM6, AGO1, EME1, RDH13, SRF, SUMF2, PRP4K, MAPK14, CLEC2B, HBZ, PINK1, NAA35, MAP1LC3B2, FANCB, FASLG, MDC1, SMAD3, CRX, ST6GALNAC1, GPS2, MRPL3, CYP2C19,
NES, MYBL2, SLC2A1, CERKL, DMD, MUC2, DTYMK, GNRH1, COMMD1, RPL34, LCP2, ACTR8, MBP, PMS1, NPS, EIF4A3, MBD3L2, NBPF10, HSD11B2, POLH, ANKS1B, MTRR, BNIP3, TIPARP, ITGAM,
TAL1, RIOX2, NPM3, KLF16, NRG1, RUVBL1, UBE2B, LMO2, VBP1, PPA1, RPAIN, JAK2, ACADVL, CHD7, INTS9, RBP3, SPAG11B, ST3GAL1, ELP4, CCNE1, PLAG1, UTP15, VSX2, TGS1, TENT4B,
NDUFS8, RPTOR, NDUFB3, PRR14, NDUFA11, HAND1, RAD51C, UBIAD1, MAP4K5, RRAD, MITF, BMS1, CYP2B6, KDM5A, ATPAF2, AK1, GEMIN7, ALLC, IRF1, SOCS3, DDX39A, MED18, LCLAT1, HNRNPUL1, RHO,
INTS11, SERPINA6, TNKS, RBBP6, POLB, NDUFAB1, ZFP1, PRDM16, NCOA6, HLTF, SLC25A24, NAT2, DOT1L, CEACAM3, NDUFC2, MAP4, IL1A, ACHE
